Organism: Homo sapiens
Source: miEAA, miRTarBase mature

microRNAs (70):
hsa-miR-5582-5p, hsa-miR-3154, hsa-miR-24-3p, hsa-miR-661, hsa-miR-1268b, hsa-miR-612, hsa-miR-4673, hsa-miR-216a-3p, hsa-miR-342-3p, hsa-miR-128-3p, hsa-miR-302a-5p, hsa-miR-3689d, hsa-miR-383-3p, hsa-miR-6880-5p, hsa-miR-6864-3p, hsa-miR-5693, hsa-miR-6860, hsa-miR-4269, hsa-miR-4753-5p, hsa-miR-3672, hsa-let-7e-5p, hsa-miR-7847-3p, hsa-miR-6088, hsa-miR-1292-3p, hsa-miR-873-3p,
hsa-miR-143-3p, hsa-miR-4645-5p, hsa-miR-6720-5p, hsa-miR-4770, hsa-miR-6851-5p, hsa-miR-3187-5p, hsa-miR-196a-3p, hsa-miR-6799-5p, hsa-miR-6895-5p, hsa-miR-4522, hsa-miR-3120-5p, hsa-miR-6821-5p, hsa-miR-5586-3p, hsa-miR-766-3p, hsa-miR-6086, hsa-miR-3681-3p, hsa-miR-1268a, hsa-miR-200c-5p, hsa-miR-455-3p, hsa-miR-550a-3p, hsa-miR-4493, hsa-miR-6512-3p, hsa-miR-759, hsa-miR-6499-3p, hsa-miR-4793-3p,
hsa-miR-1285-3p, hsa-miR-4755-3p, hsa-miR-4284, hsa-miR-6888-3p, hsa-miR-508-5p, hsa-miR-6849-3p, hsa-miR-5189-5p, hsa-miR-1972, hsa-miR-6134, hsa-miR-7977, hsa-miR-939-3p, hsa-miR-4797-5p, hsa-miR-7703, hsa-miR-377-5p, hsa-miR-3664-5p, hsa-miR-4708-5p, hsa-miR-6516-5p, hsa-miR-1228-3p, hsa-miR-6715b-5p, hsa-miR-4252

microRNA set: OR7D2
